Breast Fibrocystic Disease
Homo sapiens, Harmonizome dataset DisGeNET Gene-Disease Associations

Link: https://www.disgenet.org/browser/0/1/0/C0016034
Set type: disease
Association: gene-disease associations curated from genetic association studies
Measurement: genetic association by data aggregation from genome-wide association and other genetic association studies

Genes (107):
OTUD4, GSTM2, PDCD1, DCN, NBPF1, ACE, SHBG, ODC1, RAC1, SLC4A7, FOSL1, CAMKMT, PIP, MYC, CCND1, PGR, MICA, GLA, EGFR, GSTM1, CEACAM5, PRL, BRCA1, CA9, SLC2A1,
HSD17B1, CYP19A1, HGF, GSTP1, PCNA, AR, CEACAM7, KRT19, COMT, MMP2, ARTN, CTNNB1, POLB, TIMP1, TWIST1, IGF1, XRCC1, CD82, ERBB2, PPP6R3, CRLS1, CEACAM3, LEPR, CYP11A1, TP53,
CYP1B1, LPCAT1, KISS1, TFF1, MTHFR, INSL3, PON1, PSEN2, ADAM12, IGF2, ESR2, MUC1, BCL2A1, HNMT, FASLG, TOX3, SLCO6A1, MMP1, CYP1A1, RBP1, EZH2, GSTK1, CYP17A1, CALM3, PSG2,
SORBS2, IL10, IGFBP3, CALM1, NAT2, RASSF1, DERL2, EZR, PTGS2, SNAI2, KRIT1, RPS6KA3, MT2A, CXCR4, FHIT, NR0B1, VEGFA, CALM2, ERCC4, SDC3, CDKN1B, MDM2, ESR1, MT-CO2, AKIP1,
NCAM1, MMP9, SCGB3A1, MT-ND5, GFRA1, AZGP1, PON2
